Curated Gene Ontology annotations of one organism
Evidence codes: EXP inferred from experiment

(2S,3R,6S,9S)-(-)-protoillud-7-ene synthase activity (molecular function, GO:0061923)
- TPS1 (Terpene synthase 1): enables, EXP PMID:30254228

Organism: Tieghemostelium lacteum
